CLDN18 (Homo sapiens): relations recorded in MSigDB transcription factor motif sets

CLDN18 has its expression controlled by FOXD1; FOXO4; PAX2; SRY; TP53.